protein adenylylhydrolase activity
Dictyostelium discoideum, Gene Ontology annotations

Catalysis of the reaction: adenylyl-protein+ H2O = adenylate + protein; mediates the removal of an adenylyl (adenosine 5'-monophosphate; AMP group) from specific residues of target proteins.

Identifier: GO:0044603
Synonyms: protein deAMPylase activity; protein deAMPylation activity
Parent terms: is a phosphoric diester hydrolase activity; is a catalytic activity, acting on a protein
Aspect: molecular function
Evidence codes: IBA biological aspect of ancestor

Genes annotated directly (1):
- DDB_G0269484 (hypothetical protein): enables, IBA
